Organism: Saccharomyces cerevisiae S288C
Source: Saccharomyces Genome Database phenotype annotations

Genes whose perturbation gives this phenotype (1):
- DCI1 (putative dodecenoyl-CoA isomerase DCI1): null, classical genetics PMID:32049589

Phenotype: chemical compound accumulation: increased (monounsaturated fatty acid)
Parent terms: is a chemical compound accumulation: increased
